Organism: Homo sapiens
Source: Enrichr library BioPlex 2017
Set type: proteins that physically interact with the named protein or belong to its complex
Resource: http://bioplex.hms.harvard.edu/

Genes (20):
ACADVL, ALDH1B1, ATP5F1D, BIRC7, C1QTNF9, CYP2B6, DHRS4L2, HEXA, KLHL6, LMO2, MRPL37, NDUFA10, PLAUR, PRDX3, PRELP, QPCT, SINHCAF, SUN2, TMEM70, TRIM43

Set: DHRS4
